GO term: methyl-branched fatty acid metabolic process
Species: Gallus gallus
Database: Gene Ontology annotations
Description: The chemical reactions and pathways involving methyl-branched fatty acids, aliphatic monocarboxylic acids with methyl branches on the main chain.
Identifier: GO:0097089
Synonyms: methyl-branched fatty acid metabolism
Parent terms: is a fatty acid metabolic process
Child terms with annotated genes: phytanic acid metabolic process (1)
Aspect: biological process
Evidence codes: IEA electronic annotation

Genes annotated directly (2):
- HACL1 (2-hydroxyacyl-CoA lyase 1): involved in, IEA
- PHYH (phytanoyl-CoA 2-hydroxylase): involved in, IEA
